Organism: Homo sapiens
Source: miEAA, NPInter mature

microRNAs (3):
hsa-miR-135b-5p, hsa-miR-494-3p, hsa-miR-186-3p

microRNA set: RP1-63G5.7
